# melanin-concentrating hormone activity

Organism: Sus scrofa
Source: Gene Ontology annotations
Aspect: molecular function
Evidence codes: IEA electronic annotation

The action characteristic of melanin-concentrating hormone, a cyclic peptide hormone that, upon receptor binding, induces melanin aggregation in melanocytes, and is also involved in regulating food intake and energy balance in mammals.

Genes annotated directly (1):
- PMCH (pro-melanin concentrating hormone): enables, IEA

Identifier: GO:0030354
Parent terms: is a hormone activity
